Organism: Homo sapiens
Source: Harmonizome dataset Reactome Pathways 2024
Set type: pathway
Association: protein-pathway associations from curated pathways
Measurement: association by literature curation

Genes (8):
CAP1, ROBO1, CLASP2, SLIT2, CAP2, CLASP1, ABL1, ABL2

Gene list: Role of ABL in ROBO-SLIT signaling
Link: https://reactome.org/PathwayBrowser/#/R-HSA-428890
